SMAD6 (SMAD family member 6)
Homo sapiens, TFLink, small-scale evidence

Targets (2):
- ANKRD1 (ankyrin repeat domain 1): inferred by curator [TFactS_via_DoRothea]; PMID 22761861, 11139470
- CDK6 (cyclin dependent kinase 6): inferred by curator [TRED]; PMID 17202159
